RGMA
Homo sapiens, miEAA, miRTarBase mature

microRNAs (9):
- hsa-miR-3190-5p
- hsa-miR-615-3p
- hsa-miR-3926
- hsa-miR-193b-3p
- hsa-miR-148b-3p
- hsa-miR-548s
- hsa-miR-127-3p
- hsa-miR-193a-3p
- hsa-miR-892b
